Organism: Mus musculus
Source: Alliance of Genome Resources disease annotations
Evidence codes: IEA electronic annotation

Associated genes (1):
- Clic5 (chloride intracellular channel 5): implicated via orthology, IEA based on CLIC5 (Hsa)

Disease: autosomal recessive nonsyndromic deafness 103
An autosomal recessive nonsyndromic deafness that has material basis in mutation in the CLIC5 gene on chromosome 6p21.
Identifier: DOID:0110464
Synonyms: autosomal recessive deafness 103; AUTOSOMAL RECESSIVE NONSYNDROMIC HEARING LOSS 103; DEAFNESS, AUTOSOMAL RECESSIVE 103; DFNB103
Parent terms: is a autosomal recessive nonsyndromic deafness
